Organism: Gallus gallus
Source: Gene Ontology annotations
Aspect: cellular component
Evidence codes: IEA electronic annotation; ISS sequence or structural similarity

Genes annotated directly (3):
- LITAF (lipopolysaccharide induced TNF factor): located in, ISS
- RAB21 (RAB21, member RAS oncogene family): located in, IEA
- SNX5 (sorting nexin 5): located in, IEA

GO term: cytoplasmic side of early endosome membrane
The leaflet of the early endosome membrane that faces the cytoplasm, including any protein embedded in, attached to, or peripherally associated with it.
Identifier: GO:0098559
Synonyms: external leaflet of early endosome membrane; external side of early endosome membrane
Parent terms: is a cytoplasmic side of endosome membrane; part of early endosome membrane
